# 16909116-Table2

Organism: Homo sapiens
Source: Harmonizome dataset GeneSigDB Published Gene Signatures
Set type: PubMedID
Association: gene-PubMedID associations by PubMedID of publication reporting gene signature
Measurement: association by data aggregation

Genes (86):
ADCY2, AK1, AKAP12, ANKRD1, ANXA4, ANXA8, B2M, BAX, CCNG1, CDKN2A, CFH, CLEC11A, CRABP2, CRIP2, CRK, CRYBG1, CTSE, CX3CL1, DLX5, ENPEP, EPHX1, ERCC5, EXOC4, FBLN2, FNDC3A,
GBP2, GJA1, HLA-A, HTRA1, IFI16, IFI35, IFIH1, IFIT1, IL13RA1, IL1RN, IRGM, ISG15, ITIH2, KCTD12, LBP, LCN2, LIMK1, LSP1, MEST, MGP, MMP13, NCAM1, NPR3, NQO1, NRAS,
NSG1, P3H4, PCBD2, PENK, PERP, PHLDA3, PKIA, PLEKHO1, PLSCR2, PLTP, PON3, PPP1R7, PSMB8, PTX3, RBM38, RBPMS, RPS6KA2, SARDH, SCX, SDC1, SERPINE2, SLC66A3, STAT1, TAP1, TMEM43,
TRIM11, TUBB2B, TULP4, UGT1A1, USP18, VNN1, VPS25, YIF1A, ZFTRAF1, ZNF32, ZNF703

Study: PMID:16909116
Link: http://genesigdb.org/genesigdb/signaturedetail.jsp?signatureId=16909116-Table2
